Organism: Danio rerio
Source: FishEnrichr library WikiPathways 2018
Set type: genes taking part in a curated pathway

Genes (13):
pla2g6, ptgs2b, dpep1, ptgdsb.1, alox12, alox5a, ptges2, ptgis, ptgs1, ggt1a, tbxas1, ptges, lta4h

Set: Eicosanoid Synthesis WP1318
